membraneanchored
Homo sapiens, Harmonizome dataset GeneRIF Biological Term Annotations

Set type: biological term
Association: gene-biological term associations from literature-supported statements describing functions of genes
Measurement: association by literature curation

Genes (29):
ADAM10, ADAM12, ADAM17, ATL2, CALCR, CALCRL, CAMK1G, CD14, CLEC4M, CMKLR1, CXCL8, FCGRT, HBEGF, IL15RA, MAPK8, MMP14, NFKB1, PLAU, PLAUR, PRNP, PTPN1, SDHA, SDHB, SOD1, TNF,
TNFSF12, TNFSF14, TPO, USP19
